exudative vitreoretinopathy
Mus musculus, Rat Genome Database disease ontology annotations

A retinal vascular disease characterized by the prevention of blood vessel formation at the edges of the retina and the hemorrhage of the blood vessels in the retina.

Identifier: DOID:0050535
Synonyms: familial exudative vitreoretinopathy; FEVR
Parent terms: is a retinal vascular disease; is a Hereditary Eye Diseases; is a Eye Abnormalities
Child terms with annotated genes: exudative vitreoretinopathy 7 (1); exudative vitreoretinopathy 5 (1); exudative vitreoretinopathy 6 (1); exudative vitreoretinopathy 4 (1); exudative vitreoretinopathy 1 (4); X-linked exudative vitreoretinopathy 2 (1)
Evidence codes: IAGP association of genotype and phenotype; ISO sequence orthology

Genes annotated directly (6):
- Zfp408 (zinc finger protein 408): ISO from ClinVar
- Abca4 (ATP-binding cassette, sub-family A member 4): ISO from CTD PMID:29207047
- Kif11 (kinesin family member 11): ISO from ClinVar PMID:25741868
- Lrp5 (low density lipoprotein receptor-related protein 5): IAGP from MouseDO; ISO from ClinVar PMID:11719191; ISO from CTD PMID:29207047
- Cyp4v3 (cytochrome P450, family 4, subfamily v, polypeptide 3): ISO from ClinVar PMID:15042513
- Tspan12 (tetraspanin 12): IAGP from MouseDO; ISO from ClinVar PMID:25250762

Genes annotated directly: IAGP from MouseDO (5):
Cdh5, Ctnnb1, Capsl, Fzd4, Ndp

Further genes annotated to more specific terms (1):
Prss23
